Organism: Macaca mulatta
Source: Gene Ontology annotations
Aspect: molecular function
Evidence codes: IBA biological aspect of ancestor; IEA electronic annotation

Genes annotated directly (3):
- GJC1 (gap junction protein gamma 1): enables, IEA
- GJA5 (gap junction protein alpha 5): enables, IEA
- GJD3 (gap junction protein delta 3): enables, IBA; IEA

GO term: gap junction channel activity involved in AV node cell-bundle of His cell electrical coupling
A wide pore channel activity that enables a direct cytoplasmic connection from an AV node cell to a bundle of His cell. The gap junction passes electrical signals between the cells contributing to cardiac conduction.
Identifier: GO:0086077
Synonyms: gap junction channel activity involved in atrioventricular node cell-bundle of His cell electrical coupling
Parent terms: is a gap junction channel activity involved in cardiac conduction electrical coupling
